Disease: autosomal recessive spinocerebellar ataxia 24
Species: Xenopus laevis
Database: Alliance of Genome Resources disease annotations
Description: An autosomal recessive cerebellar ataxia that has material basis in homozygous or compound heterozygous mutation in the UBA5 gene on chromosome 3q22.1.
Identifier: DOID:0111615
Synonyms: SCAR24
Parent terms: is a autosomal recessive cerebellar ataxia
Evidence codes: IEA electronic annotation

Associated genes (1):
- uba5.S (ubiquitin like modifier activating enzyme 5 S homeolog): implicated via orthology, IEA based on UBA5 (Hsa)
